# protein O-linked glycosylation via mannose

Organism: Saccharomyces cerevisiae S288C
Source: Gene Ontology annotations
Aspect: biological process
Evidence codes: IBA biological aspect of ancestor; IDA direct assay; IEA electronic annotation; IGI genetic interaction; IMP mutant phenotype; ISS sequence or structural similarity

A glycoprotein biosynthetic process starting with the covalent linkage of a mannose via an alpha-glycosidic bond to the oxygen atom of a serine or threonine side chain in a protein, which can be further elongated with the sequential addition of sugar units resulting in the formation of a protein O-linked glycan.

Genes annotated directly (12):
- BFR1 (Bfr1p): involved in, IMP PMID:31835530
- KTR5 (putative mannosyltransferase): involved in, IMP PMID:9090056
- OST3 (dolichyl-diphosphooligosaccharide--protein glycotransferase OST3): involved in, IGI with ROT1 PMID:22492205
- PMT1 (dolichyl-phosphate-mannose-protein mannosyltransferase PMT1): involved in, IMP PMID:18182384; IGI with PMT2 PMID:21231968; IDA PMID:21956107; IDA PMID:8367478; 5 more
- PMT2 (dolichyl-phosphate-mannose-protein mannosyltransferase PMT2): involved in, IMP PMID:18182384; IGI with PMT1 PMID:21231968; IDA PMID:21956107; IGI with PMT1 PMID:7852348; 5 more
- PMT3 (dolichyl-phosphate-mannose-protein mannosyltransferase PMT3): involved in, IGI with PMT2 PMID:9184828; IGI with PMT1 PMID:9184828; IBA; IEA
- PMT4 (dolichyl-phosphate-mannose-protein mannosyltransferase): involved in, IDA PMID:12551906; IMP PMID:18182384; IMP PMID:21231968; IBA; 1 more
- PMT5 (putative dolichyl-phosphate-mannose-protein mannosyltransferase PMT5): involved in, IBA; ISS PMID:8923743
- PMT6 (dolichyl-phosphate-mannose-protein mannosyltransferase PMT6): involved in, IMP PMID:18182384; IBA
- PMT7 (putative dolichyl-phosphate-mannose--protein mannosyltransferase): involved in, IBA
- ROT1 (Rot1p): involved in, IGI with OST3 PMID:22492205
- VPS74 (Vps74p): involved in, IMP PMID:18410729

Complexes and other annotated entities (2):
- PMT1-PMT2 dolichyl-phosphate-mannose-protein mannosyltransferase complex: involved in, IDA PMID:21956107
- PMT4 dolichyl-phosphate-mannose-protein mannosyltransferase complex: involved in, IDA PMID:12551906

Identifier: GO:0035269
Synonyms: protein amino acid O-linked mannosylation
Parent terms: is a protein O-linked glycosylation
